GO Biological Process 2018
Organism: Danio rerio
Source: FishEnrichr
Each entry lists genes annotated to a Gene Ontology biological process.

DNA packaging (GO:0006323): nipbla, rbbp4, top2b, nipblb, top2a, chaf1a
heart trabecula morphogenesis (GO:0061384): erbb2, nrg2a, npnta, ids, adgrg6
negative regulation of endodermal cell differentiation (GO:1903225): fgf8a, bmp4, fgfr1a, bmp7a, fgf17, nog1, fgf24, bmp2b
mesodermal cell fate specification (GO:0007501): bmp4, vsx1, foxh1, noto, zdhhc13
negative regulation of immune system process (GO:0002683): nfkbil1, cisha, gpr65, usp4, lgr4
myelination of lateral line nerve axons (GO:0048897): erbb2, egr2b, erbb3b, adgrg6, nsfa
posterior lateral line nerve glial cell morphogenesis involved in differentiation (GO:0048942): erbb2, egr2b, erbb3b, adgrg6, nsfa
gland morphogenesis (GO:0022612): oxtra, arnt2, sfrp5, cdipt, ddx46, hnf1ba, nav3
cell part morphogenesis (GO:0032990): gatd3l, opa1, etfa, dlst, slirp, supv3l1
detection of light stimulus involved in sensory perception (GO:0050962): dlat, pcare1, gnat2, lamc1, pcdh15b, lamb1a, grm6b, dhdds
positive regulation of calcium ion transport into cytosol (GO:0010524): si:ch211-215c18, si:dkeyp-69c1, aplnrb, aplnra, thy1
positive regulation of calcium ion transmembrane transport (GO:1904427): si:ch211-215c18, si:dkeyp-69c1, aplnrb, aplnra, thy1
regulation of wound healing (GO:0061041): serpinc1, becn1, lgals2a, shha, atg5
acylglycerol metabolic process (GO:0006639): abhd2a, gk5, abhd6b, abhd12, zgc:172295, abhd2b, abhd6a
neutral lipid catabolic process (GO:0046461): abhd2a, abhd6b, abhd12, abhd2b, abhd6a
regulation of cellular component movement (GO:0051270): zeb1b, zswim5, dnd1, mylka, zswim8, anxa5b
regulation of histone acetylation (GO:0035065): pknox1, pbx4, noc2l, hoxb1b, tada2b, tada2a, meis3
positive regulation of peptidyl-lysine acetylation (GO:2000758): pknox1, pbx4, hoxb1b, tada2b, tada2a, meis3
epiboly involved in wound healing (GO:0090505): rhocb, ddr1, rhoca, rhoac, rhoab, rhoaa
regulation of granulocyte chemotaxis (GO:0071622): lyn, cxcl12a, rac2, cxcr4b, csf1ra, cftr
smo: fgfbp3, mib1, sall1a, ext2
cell surface receptor signaling pathway involved in heart development (GO:0061311): bmp4, apc, grem2b, dand5, notch1a
cellular nitrogen compound biosynthetic process (GO:0044271): pm20d1.2, nos2a, nos2b, asah2, klf2a, nos1, tnnt2a
nitric oxide metabolic process (GO:0046209): nos2a, nos2b, klf2a, nos1, tnnt2a
plasma membrane raft assembly (GO:0044854): cav4a, cav3, cav4b, cav1, cav2
peptidyl-lysine methylation (GO:0018022): setd7, smyd2b, setd3, setd4, etfbkmt, smyd2a, cskmt, setd6
lymphoid lineage cell migration (GO:0097534): cxcl12b, cxcl12a, irf4a, ccl25a, ccl25b, ccr9a, tnnt2a
anterior lateral line system development (GO:0048898): adarb1a, pcsk5a, abhd12, mib1, neurog1, gria2a, edn1
mechanoreceptor differentiation (GO:0042490): prox1a, mib1, dla, pax2a, camk2g1
neuronal ion channel clustering (GO:0045161): sptan1, ndrg4, snap25b, ctbp2l, nsfa, ctbp2a
tricarboxylic acid transport (GO:0006842): slc13a5b, slc13a5a, slc13a1, slc13a4, slc13a3
proximal tubule development (GO:0072014): ift88, sim1a, ift74, osr1, mecom, tbx2a, tbx2b, pkd2
forebrain generation of neurons (GO:0021872): lef1, wnt8b, dkk1b, mettl3, fezf2, fzd8a, mettl14
radial glial cell differentiation (GO:0060019): lef1, mettl3, fzd8a, mettl14, notch1a
nephron tubule development (GO:0072080): ift88, ponzr1, tbx2a, tbx2b, pkd2, tfap2b
regulation of adherens junction organization (GO:1903391): rock1, add1, pdgfbb, macf1a, efna5b, ek1
peripheral nervous system neuron differentiation (GO:0048934): six1b, cdk5, neurog1, chd7, hdac1
positive regulation of DNA recombination (GO:0045911): ercc2, blm, wrn, mms19, mrnip, fancb
neuron projection organization (GO:0106027): kif5aa, pick1, kifbp, kif1b, emx2
regulation of cellular ketone metabolic process (GO:0010565): hmx4, kdm1a, lef1, apc, rcor1, sirt5, tle3a
